# CTNNA1

Organism: Homo sapiens
Source: miEAA, miRTarBase mature

microRNAs (6):
hsa-miR-155-5p, hsa-miR-218-5p, hsa-miR-296-3p, hsa-miR-615-3p, hsa-miR-744-5p, hsa-miR-769-3p
